# Wnt signaling pathway

Organism: Rattus norvegicus
Source: Rat Genome Database Pathway Ontology annotations
Evidence codes: IEA electronic annotation; ISO sequence orthology

The secreted glycoproteins of the Wnt family regulate a wide spectrum of developmental processes and they are also playing important roles in the adult organism. Deregulation of Wnt cascades has oncogenic effects and is responsible for tumorigenesis in adults.

Genes annotated directly (6):
- Cdk15 (cyclin-dependent kinase 15): ISO PMID:23095888
- Dvl2 (dishevelled segment polarity protein 2): ISO
- Fzd10 (frizzled class receptor 10): ISO
- Fzd7 (frizzled class receptor 7): ISO
- Wnt1 (Wnt family member 1): IEA from KEGG; ISO PMID:9353119
- Wnt10a (Wnt family member 10A): IEA from KEGG; ISO; ISO PMID:17286598

Genes annotated directly: IEA from KEGG (116):
- Nfat5 (nuclear factor of activated T-cells 5)
- Rock2 (Rho-associated coiled-coil containing protein kinase 2)
- Btrc (beta-transducin repeat containing E3 ubiquitin protein ligase)
- Ctnnb1 (catenin beta 1)
- Map3k7 (mitogen activated protein kinase kinase kinase 7)
- Lef1 (lymphoid enhancer binding factor 1)
- Ppp2r5d (protein phosphatase 2, regulatory subunit B', delta)
- Sox17 (SRY-box transcription factor 17)
- Mapk8 (mitogen-activated protein kinase 8)
- Nfatc3 (nuclear factor of activated T-cells 3)
- Axin2 (axin 2)
- Peg12 (paternally expressed 12)
- Cacybp (calcyclin binding protein)
- Chp2 (calcineurin-like EF hand protein 2)
- Ppp2r5b (protein phosphatase 2, regulatory subunit B', beta)
- Tbl1x (transducin (beta)-like 1 X-linked)
- Rbx1 (ring-box 1)
- Ctnnbip1 (catenin, beta-interacting protein 1)
- Senp2 (SUMO specific peptidase 2)
- Vangl2 (VANGL planar cell polarity protein 2)
- Crebbp (CREB binding lysine acetyltransferase)
- Smad2 (SMAD family member 2)
- Smad4 (SMAD family member 4)
- Nlk (nemo like kinase)
- Ppp2r1b (protein phosphatase 2 scaffold subunit A beta)
- Ruvbl1 (RuvB-like AAA ATPase 1)
- Daam1 (dishevelled associated activator of morphogenesis 1)
- Apc (APC regulator of WNT signaling pathway)
- Prickle2 (prickle planar cell polarity protein 2)
- Csnk1e (casein kinase 1, epsilon)
- Chp1l1 (calcineurin-like EF-hand protein 1 like 1)
- Tcf7l2 (transcription factor 7 like 2)
- Apc2 (APC regulator of WNT signaling pathway 2)
- Camk2a (calcium/calmodulin-dependent protein kinase II alpha)
- Csnk2a1 (casein kinase 2 alpha 1)
- Ppp3cb (protein phosphatase 3 catalytic subunit beta)
- Sfrp1 (secreted frizzled-related protein 1)
- Tp53 (tumor protein p53)
- Prkaca (protein kinase cAMP-activated catalytic subunit alpha)
- Ccnd1 (cyclin D1)
- Prkcg (protein kinase C, gamma)
- Vangl1 (VANGL planar cell polarity protein 1)
- Lrp5 (LDL receptor related protein 5)
- Fosl1 (FOS like 1, AP-1 transcription factor subunit)
- Ccnd3 (cyclin D3)
- Dkk4 (dickkopf WNT signaling pathway inhibitor 4)
- Smad3 (SMAD family member 3)
- Ppp3r1 (protein phosphatase 3, regulatory subunit B, alpha)
- Plcb4 (phospholipase C, beta 4)
- Psen1 (presenilin 1)
- Csnk2b (casein kinase 2 beta)
- Tcf3 (transcription factor 3)
- Lrp6 (LDL receptor related protein 6)
- Fbxw11 (F-box and WD repeat domain containing 11)
- Axin1 (axin 1)
- Cxxc4 (CXXC finger protein 4)
- Daam2 (dishevelled associated activator of morphogenesis 2)
- Skp1 (S-phase kinase-associated protein 1)
- Prickle1 (prickle planar cell polarity protein 1)
- Tbl1xr1 (TBL1X/Y related 1)
- Ppard (peroxisome proliferator-activated receptor delta)
- Mapk10 (mitogen activated protein kinase 10)
- Dkk2 (dickkopf WNT signaling pathway inhibitor 2)
- Ppp2r5a (protein phosphatase 2, regulatory subunit B', alpha)
- Prkca (protein kinase C, alpha)
- Ep300 (EP300 lysine acetyltransferase)
- Ppp2r5e (protein phosphatase 2 regulatory subunit B', epsilon)
- Ppp3cc (protein phosphatase 3 catalytic subunit gamma)
- Rhoal1 (ras homolog family member A like 1)
- Camk2g (calcium/calmodulin-dependent protein kinase II gamma)
- Ppp2ca (protein phosphatase 2 catalytic subunit alpha)
- Rock1 (Rho-associated coiled-coil containing protein kinase 1)
- Ppp2r5c (protein phosphatase 2, regulatory subunit B', gamma)
- Chp1 (calcineurin-like EF-hand protein 1)
- Csnk2a2 (casein kinase 2 alpha 2)
- Ppp2cb (protein phosphatase 2 catalytic subunit beta)
- Sfrp5 (secreted frizzled-related protein 5)
- Tcf7 (transcription factor 7)
- Nfatc4 (nuclear factor of activated T-cells 4)
- RGD1560225 (similar to nuclear factor of activated T-cells, cytoplasmic, calcineurin-dependent 1)
- Ctbp2 (C-terminal binding protein 2)
- Ppp3ca (protein phosphatase 3 catalytic subunit alpha)
- Csnk1a1 (casein kinase 1, alpha 1)
- Rac1 (Rac family small GTPase 1)
- Senp18 (Sumo1/sentrin/SMT3 specific peptidase 18)
- Siah1 (siah E3 ubiquitin protein ligase 1)
- Sfrp2 (secreted frizzled-related protein 2)
- Jun (Jun proto-oncogene, AP-1 transcription factor subunit)
- Ccnd2 (cyclin D2)
- Ppp3r2 (protein phosphatase 3, regulatory subunit B, beta)
- Porcn (porcupine O-acyltransferase)
- Prkcb (protein kinase C, beta)
- Prkacb (protein kinase cAMP-activated catalytic subunit beta)
- Wif1 (Wnt inhibitory factor 1)
- Prkx (protein kinase cAMP-dependent X-linked catalytic subunit)
- Ppp2r1a (protein phosphatase 2 scaffold subunit A alpha)
- LOC120102456 (calcineurin B homologous protein 1-like)
- Ctbp1 (C-terminal binding protein 1)
- Cul1 (cullin 1)
- Nfatc2 (nuclear factor of activated T-cells 2)
- Nkd2 (NKD inhibitor of WNT signaling pathway 2)
- Senp17 (Sumo1/sentrin/SMT3 specific peptidase 17)
- Chd8 (chromodomain helicase DNA binding protein 8)
- Gsk3b (glycogen synthase kinase 3 beta)
- Myc (MYC proto-oncogene, bHLH transcription factor)
- Mapk9 (mitogen-activated protein kinase 9)
- Dkk1 (dickkopf WNT signaling pathway inhibitor 1)
- Plcb1 (phospholipase C beta 1)
- Sfrp4 (secreted frizzled-related protein 4)
- Plcb2 (phospholipase C, beta 2)
- Camk2b (calcium/calmodulin-dependent protein kinase II beta)
- Mmp7 (matrix metallopeptidase 7)
- Rhoa (ras homolog family member A)
- Rac2 (Rac family small GTPase 2)
- Camk2d (calcium/calmodulin-dependent protein kinase II delta)
- Plcb3 (phospholipase C beta 3)

Genes annotated directly: IEA from KEGG; ISO (27):
- Fzd9 (frizzled class receptor 9)
- Wnt7b (Wnt family member 7B)
- Wnt8b (Wnt family member 8B)
- Wnt2b (Wnt family member 2B)
- Wnt5b (Wnt family member 5B)
- Fzd2 (frizzled class receptor 2)
- Wnt2 (Wnt family member 2)
- Wnt11 (Wnt family member 11)
- Wnt6 (Wnt family member 6)
- Fzd4 (frizzled class receptor 4)
- Wnt3a (Wnt family member 3A)
- Wnt8a (Wnt family member 8A)
- Dvl3 (dishevelled segment polarity protein 3)
- Dvl1 (dishevelled segment polarity protein 1)
- Fzd6 (frizzled class receptor 6)
- Fzd1 (frizzled class receptor 1)
- Wnt9b (Wnt family member 9B)
- Wnt5a (Wnt family member 5A)
- Wnt4 (Wnt family member 4)
- Fzd8 (frizzled class receptor 8)
- Wnt7a (Wnt family member 7A)
- Fzd5 (frizzled class receptor 5)
- Wnt10b (Wnt family member 10B)
- Wnt16 (Wnt family member 16)
- Wnt3 (Wnt family member 3)
- Fzd3 (frizzled class receptor 3)
- Wnt9a (Wnt family member 9A)

Further genes annotated to more specific terms (43):
- Arrb2 (arrestin, beta 2)
- Cav1 (caveolin 1)
- Cdc42 (cell division cycle 42)
- Celsr1 (cadherin, EGF LAG seven-pass G-type receptor 1)
- Chd7 (chromodomain helicase DNA binding protein 7)
- Csnk1g1 (casein kinase 1, gamma 1)
- Cthrc1 (collagen triple helix repeat containing 1)
- Cul3 (cullin 3)
- Flna (filamin A)
- Frzb (frizzled-related protein)
- Gsk3a (glycogen synthase kinase 3 alpha)
- Klhl12 (kelch-like family member 12)
- Kremen1 (kringle containing transmembrane protein 1)
- Kremen2 (kringle containing transmembrane protein 2)
- Lgr4 (leucine-rich repeat-containing G protein-coupled receptor 4)
- Lgr5 (leucine rich repeat containing G protein coupled receptor 5)
- Map3k1 (mitogen-activated protein kinase kinase kinase 1)
- Ndp (norrin cystine knot growth factor NDP)
- Pi4k2a (phosphatidylinositol 4-kinase type 2 alpha)
- Pip5k1b (phosphatidylinositol-4-phosphate 5-kinase type 1 beta)
- Pparg (peroxisome proliferator-activated receptor gamma)
- Prkcz (protein kinase C, zeta)
- Ptk7 (protein tyrosine kinase 7)
- Ranbp3 (RAN binding protein 3)
- Rnf43 (ring finger protein 43)
- Ror2 (receptor tyrosine kinase-like orphan receptor 2)
- Rspo1 (R-spondin 1)
- Rspo2 (R-spondin 2)
- Rspo3 (R-spondin 3)
- Rspo4 (R-spondin 4)
- Scrib (scribble planar cell polarity protein)
- Setdb1 (SET domain bifurcated histone lysine methyltransferase 1)
- Smarca4 (SWI/SNF related BAF chromatin remodeling complex subunit ATPase 4)
- Sost (sclerostin)
- Sostdc1 (sclerostin domain containing 1)
- Tab1 (TGF-beta activated kinase 1/MAP3K7 binding protein 1)
- Tab2 (TGF-beta activated kinase 1/MAP3K7 binding protein 2)
- Tcf7l1 (transcription factor 7 like 1)
- Tmem67 (transmembrane protein 67)
- Tsc2 (TSC complex subunit 2)
- Wls (Wnt ligand secretion mediator)
- Yes1 (YES proto-oncogene 1, Src family tyrosine kinase)
- Znrf3 (zinc and ring finger 3)

Identifier: PW:0000008
Parent terms: is a signaling pathway pertinent to development; is a glycoprotein signaling pathway
Child terms with annotated genes: Wnt signaling, canonical pathway (76); Wnt signaling, non-canonical pathway (44); altered Wnt signaling pathway (8)
